GO term: negative regulation of lipid metabolic process
Species: Macaca mulatta
Database: Gene Ontology annotations
Description: Any process that stops, prevents, or reduces the frequency, rate or extent of the chemical reactions and pathways involving lipids.
Identifier: GO:0045833
Synonyms: down regulation of lipid metabolic process; down-regulation of lipid metabolic process; downregulation of lipid metabolic process; negative regulation of lipid metabolism
Parent terms: is a negative regulation of metabolic process; is a regulation of lipid metabolic process
Regulates: negatively regulates lipid metabolic process
Child terms with annotated genes: negative regulation of isoprenoid metabolic process (3); negative regulation of fatty acid metabolic process (26); negative regulation of steroid metabolic process (20); negative regulation of lipid catabolic process (22); negative regulation of lipid biosynthetic process (43); negative regulation of lipoprotein lipid oxidation (1); negative regulation of triglyceride metabolic process (9); negative regulation of phospholipid metabolic process (4)
Aspect: biological process
Evidence codes: IEA electronic annotation

Genes annotated directly (2):
- APOC1 (apolipoprotein C1): involved in, IEA
- CCDC3 (coiled-coil domain containing 3): involved in, IEA

Further genes annotated to more specific terms (70):
- A0A5F8AAQ7
- ABCA2 (ATP binding cassette subfamily A member 2)
- ACACB (acetyl-CoA carboxylase beta)
- ACADVL (acyl-CoA dehydrogenase very long chain)
- ADRA2A (adrenoceptor alpha 2A)
- AKR1C1 (aldo-keto reductase family 1, member C1 (dihydrodiol dehydrogenase 1; 20-alpha (3-alpha)-hydroxysteroid dehydrogenase))
- AKT1 (AKT serine/threonine kinase 1)
- ALK (ALK receptor tyrosine kinase)
- ANGPTL4 (angiopoietin like 4)
- APOA2 (apolipoprotein A2)
- APOC1A
- APOD (apolipoprotein D)
- APOE (apolipoprotein E)
- APPL2 (adaptor protein, phosphotyrosine interacting with PH domain and leucine zipper 2)
- ASXL3 (ASXL transcriptional regulator 3)
- BMP2 (bone morphogenetic protein 2)
- BMP5 (bone morphogenetic protein 5)
- BRCA1 (BRCA1 DNA repair associated)
- CH25H (cholesterol 25-hydroxylase)
- CIDEA (cell death inducing DFFA like effector a)
- CIDEC (cell death inducing DFFA like effector c)
- COP1 (COP1 E3 ubiquitin ligase)
- DCAF5 (DDB1 and CUL4 associated factor 5)
- DKK3 (dickkopf WNT signaling pathway inhibitor 3)
- ENDOU (endonuclease, poly(U) specific)
- ERLIN1 (ER lipid raft associated 1)
- ERLIN2 (ER lipid raft associated 2)
- ETFBKMT (electron transfer flavoprotein subunit beta lysine methyltransferase)
- FANCD2OS (FANCD2 opposite strand)
- FGF19 (fibroblast growth factor 19)
- GGCX (gamma-glutamyl carboxylase)
- GPER1 (G protein-coupled estrogen receptor 1)
- HCAR1 (hydroxycarboxylic acid receptor 1)
- IL1B (interleukin 1 beta)
- INS (insulin)
- INSIG1 (insulin induced gene 1)
- KIF12 (kinesin family member 12)
- KLHL25 (kelch like family member 25)
- LOC711440 (aldo-keto reductase family 1 member C3)
- MARCHF6 (membrane associated ring-CH-type finger 6)
- NCOR1 (nuclear receptor corepressor 1)
- NFKB1 (nuclear factor kappa B subunit 1)
- NR0B1 (nuclear receptor subfamily 0 group B member 1)
- PAK4 (p21 (RAC1) activated kinase 4)
- PDE3B (phosphodiesterase 3B)
- PDGFA (platelet derived growth factor subunit A)
- PDGFB (platelet derived growth factor subunit B)
- PIBF1 (progesterone immunomodulatory binding factor 1)
- PLIN1 (perilipin 1)
- PLIN5 (perilipin 5)
- PLPBP (pyridoxal phosphate binding protein)
- PRKAA1 (protein kinase AMP-activated catalytic subunit alpha 1)
- PRMT3 (protein arginine methyltransferase 3)
- PROX1 (prospero homeobox 1)
- REST (RE1 silencing transcription factor)
- SIK1 (salt inducible kinase 1)
- SIRT1 (sirtuin 1)
- SIRT4 (sirtuin 4)
- SLC22A13 (solute carrier family 22 member 13)
- SNAI1 (snail family transcriptional repressor 1)
- SNAI2 (snail family transcriptional repressor 2)
- SORL1 (sortilin related receptor 1)
- SOX9 (SRY-box transcription factor 9)
- SPHK1 (sphingosine kinase 1)
- TMX1 (thioredoxin related transmembrane protein 1)
- TNF (tumor necrosis factor)
- TRIB3 (tribbles pseudokinase 3)
- UBR4 (ubiquitin protein ligase E3 component n-recognin 4)
- WDTC1 (WD and tetratricopeptide repeats 1)
- WNT4 (Wnt family member 4)
